# Meier-Gorlin syndrome

Organism: Mus musculus
Source: Alliance of Genome Resources disease annotations
Evidence codes: IEA electronic annotation; TAS traceable author statement

A syndrome that is characterized by bilateral underdevelopment of the external ear, short stature, absent or underdeveloped patellae and severe prenatal and postnatal growth retardation.

Associated genes (7):
- Bmp5 (bone morphogenetic protein 5): implicated, TAS (Bmp5<se>) PMID:7710253
- Cdc45 (cell division cycle 45): implicated via orthology, IEA based on CDC45 (Sce)
- Cdc6 (cell division cycle 6): implicated via orthology, IEA based on cdc6 (Dre)
- Gins3 (GINS complex subunit 3): implicated via orthology, IEA based on PSF3 (Sce)
- Mcm5 (minichromosome maintenance complex component 5): implicated via orthology, IEA based on MCM5 (Sce)
- Orc1 (origin recognition complex, subunit 1): implicated via orthology, IEA based on ORC1 (Sce)
- Orc4 (origin recognition complex, subunit 4): implicated via orthology, IEA based on ORC4 (Sce)

Further genes annotated to more specific terms (4):
Cdt1 Donson Gmnn Orc6

Identifier: DOID:0060306
Synonyms: ear, patella, short stature syndrome; EPS; microtia, absent patellae, micrognathia syndrome
Parent terms: is a syndrome; is a Congenital Microtia; is a Micrognathism; is a Growth Disorders
Child terms with annotated genes: Meier-Gorlin syndrome 9 (1); Meier-Gorlin syndrome 10 (1); Meier-Gorlin syndrome 8 (1); Meier-Gorlin syndrome 1 (1); Meier-Gorlin syndrome 2 (1); Meier-Gorlin syndrome 3 (1); Meier-Gorlin syndrome 4 (1); Meier-Gorlin syndrome 5 (1); Meier-Gorlin syndrome 6 (1); Meier-Gorlin syndrome 7 (1)
